PI4KAP1 (Homo sapiens): relations recorded in curated interaction databases

PI4KAP1 interacts with A2ML1 (BioGRID) [PMID 33961781]; ADH7 (BioGRID) [PMID 33961781]; AZGP1 (BioGRID) [PMID 33961781]; CDSN (BioGRID) [PMID 33961781]; CRYAB (BioGRID) [PMID 33961781]; DSC2 (BioGRID) [PMID 33961781]; DSG1 (BioGRID) [PMID 33961781]; DSP (BioGRID) [PMID 33961781]; ECM1 (BioGRID) [PMID 33961781]; FLG (BioGRID) [PMID 33961781]; FLG2 (BioGRID) [PMID 33961781]; GDPD3 (BioGRID) [PMID 33961781]; HAL (BioGRID) [PMID 33961781]; IVL (BioGRID) [PMID 33961781]; JUP (BioGRID) [PMID 33961781]; KLK5 (BioGRID) [PMID 33961781]; KLK7 (BioGRID) [PMID 33961781]; NCCRP1 (BioGRID) [PMID 33961781]; NEFH (BioGRID) [PMID 33961781]; PI4KA (IntAct/BioGRID) [PMID 28514442, 33961781]; PKP1 (BioGRID) [PMID 33961781]; PLBD1 (BioGRID) [PMID 33961781]; POF1B (BioGRID) [PMID 33961781]; RNASE7 (BioGRID) [PMID 33961781]; S100A16 (BioGRID) [PMID 33961781].
PI4KAP1 interacts with S100A9 (BioGRID) [PMID 33961781]; SBSN (BioGRID) [PMID 33961781]; SDR9C7 (BioGRID) [PMID 33961781]; SERPINA12 (BioGRID) [PMID 33961781]; SERPINB13 (BioGRID) [PMID 33961781]; SERPINB2 (BioGRID) [PMID 33961781]; SERPINB7 (BioGRID) [PMID 33961781]; TGM1 (BioGRID) [PMID 33961781]; TYMP (BioGRID) [PMID 33961781].